Gene set: heme binding (GO:0020037)
Species: Caenorhabditis elegans
Database: WormEnrichr library GO Molecular Function GeneRIF Predicted zscore
Set type: genes predicted for the term from their co-expression with genes already linked to it

Genes (200):
slo-2, pan-1, alp-1, scav-1, ceh-18, ncs-2, T12A7.2, asb-2, jph-1, mfsc-1, Y54F10AM.8, crim-1, tep-1, saeg-1, oac-46, tyr-6, F07A11.4, ucr-2.2, mrp-1, dmsr-8, T03D8.6, egl-15, inx-16, seb-3, pcp-3,
atn-1, C14H10.3, F47G3.1, T07F12.4, rpy-1, hex-2, vha-20, marc-5, tmc-1, itx-1, dhp-1, cpna-1, nrfl-1, hir-1, fbxl-1, ZK131.11, snf-3, dct-6, tom-1, fbl-1, F32B5.7, aexr-3, Y15E3A.4, ZC190.4, mlc-1,
unk-1, zipt-13, dlk-1, gei-1, idhg-2, ncr-1, fut-1, acs-5, pgp-3, unc-9, Y92H12A.2, mxl-3, sma-10, F41C3.2, pamn-1, egl-8, spig-11, soc-2, lim-9, B0303.11, nep-11, ace-2, ptr-14, sir-2.2, ilcr-1,
xdh-1, adah-1, gas-1, unc-82, pat-2, nep-2, xbx-5, C34F6.10, lfe-2, mig-39, spv-1, gon-1, plc-1, fut-8, spin-1, got-1.2, catp-7, F21D12.3, camt-1, kin-1, dmsr-1, egl-19, F46G10.2, math-26, unc-36,
glt-1, srlf-32, ptl-1, kin-2, nlp-14, ipla-7, unc-64, dapk-1, F36G3.1, sma-5, F09B12.3, aldo-1, vha-16, unc-18, ifb-2, haf-4, K03A11.5, pxl-1, srr-4, pept-3, T12D8.9, acy-3, cpna-5, deb-1, aat-5,
ncx-1, tpa-1, pcp-1, F55H12.3, smp-2, F37A8.5, cest-26, cah-3, pef-1, C23H3.2, nhl-1, kcc-2, kgb-1, faxc-2, best-14, pde-6, pes-7, rskn-2, F32B5.6, C38H2.2, F40F8.4, nkb-3, fbxl-4, T19D12.6, msi-1,
drh-2, nhr-45, mgl-2, F56D5.6, flp-6, Y70G10A.3, pitp-1, ampd-1, prdh-1, mlc-2, pde-4, ifb-1, glt-4, dpf-6, unc-13, cca-1, R07E3.1, dpf-1, lec-3, C54D10.3, gbb-1, haf-9, mans-2, egl-10, csq-1,
hif-1, ncx-2, adt-2, trak-1, gpcp-1, klp-4, F54D1.6, tax-6, nhx-8, K11D9.3, C26D10.6, rig-6, wdr-62, ucr-2.1, T23F2.2, eppl-1, AC3.5, twk-8, abts-3, bar-1, nep-21, W07G4.5, strt-10, lev-10, cpz-2
